# operant conditioning

Organism: Mus musculus
Source: Gene Ontology annotations
Aspect: biological process
Evidence codes: IEA electronic annotation; IMP mutant phenotype; ISO sequence orthology

Learning to anticipate future events on the basis of past experience with the consequences of one's own behavior.

Genes annotated directly (7):
- Tacr1 (tachykinin receptor 1): involved in, ISO; IEA
- Cartpt (CART prepropeptide): involved in, ISO; IEA
- Agt (angiotensinogen): involved in, ISO
- Drd1 (dopamine receptor D1): acts upstream of or within, IMP PMID:12603275 | involved in, ISO
- Grm5 (glutamate receptor, metabotropic 5): involved in, ISO
- Pde8b (phosphodiesterase 8B): acts upstream of or within, IMP PMID:22925203
- Tacr2 (tachykinin receptor 2): involved in, ISO; IEA

Identifier: GO:0035106
Synonyms: instrumental conditioning
Parent terms: is a learning
